Organism: Homo sapiens
Source: Enrichr library Rummagene kinases
Set type: gene sets mined from supplementary tables of open-access papers
Resource: https://rummagene.com/

Genes (1358):
AAMP, AARS2, ABCA7, ABCB11, ABCG2, ABLIM1, ABO, ABRAXAS2, ACADS, ACHE, ACOXL, ACP5, ACP6, ACSM1, ACSM2A, ACSM2B, ACTRT3, ACVRL1, ADAD1, ADAM2, ADAM30, ADAM7, ADAMTS18, ADAMTS2, ADAMTS3,
ADAMTS9, ADAMTSL2, ADCK1, ADCY3, ADCY4, ADGRB3, ADGRL1, ADPRHL1, AFF3, AFTPH, AHCYL2, AHI1, AIFM2, AIFM3, AIRE, AK9, AKAP6, AKAP8, ALDH1B1, ALG1, ALG1L2, ALK, ALKBH3, ALOXE3, AMIGO2,
AMIGO3, ANGEL1, ANK1, ANK2, ANKRD45, ANKRD55, ANKS1A, ANO3, ANO6, ANTXR2, ANXA11, ANXA6, ANXA7, AP3B1, AP3S2, AP4E1, APEH, APH1B, APIP, APOL1, APOL2, ARAP1, ARG1, ARHGEF19, ARHGEF3,
ARHGEF39, ARID2, ARID3C, ART4, ASAH1, ASAP1, ASAP2, ASB14, ASTN2, ATAD3A, ATAD3B, ATAD3C, ATG16L1, ATG5, ATM, ATP10A, ATP13A5, ATP2A1, ATP4A, ATP5PB, ATP8B1, ATXN2, AUH, AXDND1, B3GNT2,
B4GALNT3, B4GALT6, BACH2, BANK1, BATF, BBS2, BCAS1, BCL11A, BCL6, BDNF, BLK, BLTP1, BLTP3B, BMP10, BMPER, BMS1, BPI, BPIFB1, BRAT1, BRINP3, BSN, BUD13, C1GALT1, C1QTNF6, C2CD2L,
C2CD4A, CA4, CACNA1D, CACNA1S, CALR, CAMK1D, CAMK1G, CAPN2, CAPN3, CAPN7, CAPSL, CARD10, CARD14, CARD9, CASP2, CASQ2, CAV2, CBLB, CBLN2, CBR3, CCAR2, CCDC110, CCDC141, CCDC171, CCDC34,
CCDC69, CCDC7, CCDC77, CCDC81, CCL2, CCL21, CCL7, CCR1, CCR3, CCR4, CCR6, CCR9, CD19, CD1D, CD226, CD247, CD27, CD28, CD4, CD40, CD44, CD6, CD69, CD80, CD86,
CDADC1, CDC123, CDC14A, CDC23, CDC25C, CDC37L1, CDC5L, CDCA3, CDH1, CDH5, CDK2, CDK4, CDK6, CDKN2A, CDKN2B, CDS2, CEACAM1, CEACAM21, CEACAM5, CEACAM6, CEACAM7, CEBPA, CELA3A, CELA3B, CELF4,
CELSR2, CENPC, CENPO, CENPW, CEP164, CEP68, CEP72, CEP97, CETN1, CETN3, CFAP107, CFAP61, CFH, CFHR1, CFHR2, CFHR3, CFHR4, CFTR, CHAF1A, CHCHD6, CHD1L, CHPF2, CHRNA9, CIBAR2, CIITA,
CIT, CLEC14A, CLEC16A, CLEC4F, CLHC1, CLIC6, CLK2, CLN3, CLSTN1, CLSTN3, CMC1, CMTR2, CNNM3, CNOT1, CNTN4, CNTN5, CNTNAP2, CNTNAP3, CNTNAP3B, CNTNAP3C, COASY, COBL, COG6, COL25A1, COL27A1,
COL2A1, COL5A3, COPS9, CPEB4, CPSF1, CPXM2, CR2, CRB1, CRISP1, CRTAC1, CSF2RB, CSH1, CSH2, CSHL1, CSMD1, CSNK1G3, CTCFL, CTDP1, CTLA4, CTSH, CUBN, CUEDC1, CUL2, CX3CL1, CXCR1,
CXCR2, CXCR4, CXCR5, CYLD, CYP24A1, CYP27B1, CYP2C18, CYP2C19, CYP2C9, CYP4F3, DAB2, DAP, DAP3, DCAF4, DCAF4L1, DCAF4L2, DDAH1, DDIAS, DDR2, DDX11, DDX11L8, DDX12P, DDX49, DDX6, DEFB129,
DENND1B, DGCR8, DHX34, DISC1, DKKL1, DLD, DLK1, DLL1, DMKN, DMXL2, DNAAF19, DNAAF5, DNAH5, DNAI7, DNAJC27, DNER, DNMT3A, DNPH1, DOCK8, DPP6, DQX1, DTNBP1, DYNLT2, E2F7, EDIL3,
EFCAB3, EFEMP1, EFNA4, EFR3B, EIF4G1, ELF1, ELMO1, ELOB, EMSY, ENKUR, ENPP3, ENTPD5, ENTPD6, ENTR1, ENTREP3, EOMES, EPB41, EPB41L5, EPCAM, EPHB3, EPS8L1, EPS8L3, ERAP1, ERBB3, ERRFI1,
ESRRA, ESYT1, ETAA1, ETS1, ETV6, EVI5, EXOC3, EXOG, EXOSC5, EXTL2, F13A1, FABP2, FADS1, FAM120B, FAM151A, FAM209A, FAM209B, FAM241A, FAM76B, FANCA, FANCM, FARSA, FASLG, FASTKD1, FASTKD2,
FASTKD5, FAT1, FAXC, FBN2, FBXL19, FBXL4, FBXO36, FBXO39, FBXO47, FCGBP, FCGR2A, FCGR2B, FCGR2C, FCRL3, FCRL5, FEZ1, FGA, FHDC1, FHIP2A, FLG2, FMNL1, FMO2, FMO4, FOSL2, FOXK2,
FRMD4B, FRMD5, FRMPD2, FRMPD2B, FSIP1, FTMT, FTO, FUT2, FUT2BP, FYCO1, GABRB3, GALC, GALNT18, GALNT5, GCK, GCKR, GCNT3, GDPD3, GEN1, GFRA1, GGA3, GGT5, GH1, GH2, GHR,
GIPR, GJA5, GJB2, GLIS1, GLIS3, GLRX5, GMPPB, GNA12, GPC2, GPC5, GPR171, GPR31, GPR35, GPR65, GPRC5A, GRB10, GRB14, GRHL2, GRM5, GSS, GSTM4, GTF2F1, GUCY2D, GZMB, GZMH,
GZMK, HAAO, HAPLN1, HCLS1, HDAC4, HDC, HEATR9, HECTD4, HHEX, HIC2, HK3, HMG20A, HMGA2, HMGCR, HNF1A, HNF1B, HNF4A, HNRNPH3, HORMAD2, HOXA9, HR, HROB, HS3ST2, HSD17B7, HSP90B1,
HSP90B2P, HSPA13, HSPA2, HSPG2, HTRA1, HTRA4, HUNK, HYOU1, ICAM1, ICAM4, ICOS, ICOSLG, IDE, IFI27, IFI27L1, IFI27L2, IFIH1, IFNA1, IFNA10, IFNA13, IFNA14, IFNA16, IFNA17, IFNA2, IFNA21,
IFNA4, IFNA5, IFNA6, IFNA7, IFNA8, IFNG, IFNK, IFNLR1, IFT122, IGF2BP2, IHO1, IKZF1, IKZF3, IKZF4, IL10, IL12A, IL12B, IL12RB2, IL13, IL17RB, IL17RC, IL18R1, IL18RAP, IL19, IL1R2,
IL21, IL22, IL22RA2, IL23A, IL23R, IL27, IL2RA, IL2RB, IL3, IL33R, IL36R, IL6ST, IL7R, IMPG1, INAVA, ING1, INHBB, INO80, INO80D, INPP5E, INPPL1, INS, INSYN2A, INTS6, INTS8,
IPCEF1, IQCC, IRF1, IRF4, IRF5, IRF8, IRGM, IRS1, ISOC2, ITGA2B, ITGA4, ITGA7, ITGAD, ITGAM, ITGAV, ITGAX, ITGB6, ITLN1, ITLN2, ITPKC, ITPR2, JAK2, JAKMIP2, JARID2, JAZF1,
JRKL, KANSL1, KANSL1L, KATNIP, KAZALD1, KCNAB3, KCNB2, KCNG2, KCNH7, KCNJ11, KCNK12, KCNK5, KCNMA1, KCNQ1, KCNS3, KCNU1, KCTD18, KERA, KIF11, KIF1B, KIF21B, KIF3A, KIF3B, KIF5A, KIFAP3,
KLF14, KLHDC8B, KLK1, KLK11, KLKB1, KMO, KNDC1, KPNA7, KRT15, KRT20, KRT28, KRT72, KRT83, KRTAP10-1, KRTAP10-10, KRTAP10-11, KRTAP10-12, KRTAP10-2, KRTAP10-3, KRTAP10-4, KRTAP10-5, KRTAP10-6, KRTAP10-8, KRTAP10-9, KRTAP13-2,
KRTAP13-4, KRTAP15-1, LAMA4, LAMB1, LAMC2, LARP1, LAT, LATS1, LBH, LCE3A, LCE3B, LCE3C, LCE3D, LCE3E, LDLR, LEKR1, LEO1, LGR5, LHFPL3, LIF, LILRA1, LILRA2, LILRA3, LILRA4, LILRA6,
LILRB1, LILRB2, LILRB5, LIMCH1, LIMK2, LIPC, LIPE, LIPG, LLGL2, LMAN1, LMAN1L, LMNTD2, LMO7, LPAR3, LPIN2, LPIN3, LPL, LPP, LRATD2, LRGUK, LRP11, LRP6, LRRC18, LRRC32, LRRC39,
LRRK2, LSP1, LTBP1, LTBR, LYPD5, LYPLAL1, LZIC, LZTFL1, MACC1, MACIR, MAEL, MAF, MALRD1, MALT1, MAMDC4, MANBA, MAP3K7, MAP4K3, MAPK1, MATN4, MBD4, MBIP, MBP, MC2R, MC4R,
MCEE, MED17, MEIG1, MELTF, MEPE, MERTK, METTL1, MICAL2, MKI67, MLC1, MLLT3, MMADHC, MMEL1, MNDA, MOB3B, MOCS2, MORN2, MPHOSPH9, MPV17L2, MRGPRX2, MRGPRX3, MRO, MRPL11, MRPL2, MRPL27,
MRPL41, MRPS11, MRPS21, MRPS22, MSH6, MSRA, MSRB3, MST1, MST1L, MTMR3, MTNR1A, MTNR1B, MTSS1, MUC1, MUC15, MUC19, MYB, MYH7, MYH9, MYNN, MYOM2, NAA25, NAALADL2, NAGA, NAT1,
NAT2, NAXD, NBN, NCAM2, NCAPD2, NCAPG, NCF2, NDFIP1, NDFIP2, NDRG2, NDUFB7, NDUFS4, NEBL, NEFH, NEGR1, NELL1, NEO1, NFIA, NFKB1, NFKBIA, NFKBIZ, NLRP10, NLRP12, NLRX1, NME6,
NMUR2, NOD2, NOL9, NOS2, NOTCH2, NOX3, NOX4, NPAS3, NPC1, NPNT, NPR2, NPS, NR2C1, NRDC, NRIP1, NRSN1, NRXN3, NT5C1A, NT5E, NTAN1, NTNG2, NUP210, NUPR1, NUTM1, OASL,
ODF4, OGFR, OLFM4, OLFML2A, OLIG3, OMA1, OPN3, OPTN, OR10T2, OR10X1, OR14A16, OR14L1, OR2M2, OR2M3, OR2M5, OR2M7, OR3A1, OR4A15, OR4K2, OR4L1, OR52A5, OR56A5, OR5A2, OR5AN1, OR5C1,
OR5J2, OR8D4, OR9G4, ORMDL3, OSM, OTOA, OTOF, OTUD3, OVOL1, PADI3, PADI4, PAMR1, PANX1, PAPSS2, PARK7, PASK, PAX5, PAX7, PCBP3, PCDH1, PCDH9, PCDHA6, PCDHA8, PCDHA9, PCDHGC4,
PCK1, PCK2, PCNX2, PCSK9, PDE5A, PDHX, PDIA4, PDXDC1, PDXDC2P, PDZD7, PDZRN4, PECR, PER3, PEX5L, PFKL, PGM1, PGM3, PHC1, PHF10, PHKB, PHTF1, PIGG, PIK3CD, PIM3, PIP4K2C,
PITPNB, PKD1, PKHD1, PKP1, PLA2G2E, PLA2G4F, PLB1, PLCH2, PLCL1, PLEK, PLEKHA5, PLEKHA6, PLS1, PLSCR4, PNMT, PNPLA3, PODXL2, POGLUT1, POLA2, POLD1, POLH, POLN, POLRMT, POMC, POPDC3,
POU2AF2, PPARG, PPBP, PPIG, PPP1R27, PRC1, PRDM1, PRDM16, PRDX5, PREX1, PREX2, PRF1, PRKCQ, PRM3, PRODH, PRPF3, PRPF4, PRPF40B, PRSS53, PRXL2B, PSG1, PSG3, PSG4, PSG6, PSG7,
PSG8, PSG9, PSMA6, PSMB1, PSMD9, PSME4, PSMG1, PSRC1, PTER, PTGER3, PTGER4, PTGFR, PTH2R, PTK2, PTPN11, PTPN2, PTPN23, PTPRD, PTPRK, PTPRN2, PTPRU, PTRHD1, PTTG1, PTTG2, PTTG3P,
PUM3, PUS10, PVR, PXK, PYHIN1, QPCT, R3HDM2, RAB11FIP5, RAB23, RAB38, RAB5B, RAET1E, RAET1G, RAET1L, RAI14, RARB, RASGRP1, RASGRP3, RASIP1, RASSF6, RASSF7, RBM17, RBM28, RBMS1, RBPJ,
RCSD1, RDH14, REG3G, REL, REP15, RERE, RERGL, RFK, RFPL1, RFPL2, RFPL3, RFPL4A, RFPL4AL1, RFTN1, RGS1, RGS2, RGS6, RHCG, RHO, RHOB, RHOH, RIF1, RIN3, RIOK2, RIOX2,
RMI2, RMP64, RNASE2, RNASE3, RNF114, RNF139, RNF168, RNF186, RNLS, ROR1, RPAP2, RPL5, RPS11, RPS12, RPS26, RPS26P11, RPS6KB1, RRBP1, RRP1B, RSPO3, RTCB, RTEL1, RTL1, RTN2, RTN4,
RUNX3, SAE1, SALL3, SASH1, SATB2, SBF2, SCAMP3, SCEL, SCFD2, SCG3, SCHIP1, SCN7A, SCNN1G, SCUBE1, SDC4, SDHAF4, SEC16A, SEH1L, SELL, SEMA3F, SEMA6A, SEMA6D, SEMG1, SEMG2, SERHL,
SERHL2, SERINC2, SERINC3, SERPINB8, SESN3, SETX, SEZ6L, SFRP4, SGCD, SGF29, SH2B1, SH2B3, SH2D6, SH3GL2, SH3RF2, SH3TC2, SHCBP1, SIPA1L3, SIRT5, SIX2, SIX3, SKA1, SLC10A2, SLC11A1, SLC12A3,
SLC13A2, SLC14A2, SLC15A2, SLC15A4, SLC17A5, SLC18B1, SLC1A7, SLC22A1, SLC22A10, SLC22A16, SLC22A25, SLC22A4, SLC22A5, SLC22A7, SLC22A9, SLC23A2, SLC25A11, SLC25A21, SLC25A36, SLC26A3, SLC27A3, SLC28A1, SLC28A3, SLC2A10, SLC2A12,
SLC30A7, SLC30A8, SLC39A11, SLC45A2, SLC4A1, SLC5A11, SLC5A6, SLC5A9, SLC68A1, SLC6A15, SLC6A18, SLC7A10, SLC9A4, SLC9A8, SLCO1B1, SLCO1B3, SLCO1B7, SLIT2, SMAD3, SMOC2, SMTNL2, SMURF1, SNAI1, SNAP29, SNAPC4,
SNTG1, SOCS6, SOD1, SORBS1, SORCS1, SORT1, SOX5, SOX6, SOX8, SP140, SP140L, SPACA1, SPACA3, SPACA7, SPACDR, SPATA2, SPATA22, SPATA6, SPDEF, SPECC1L, SPEN, SPG11, SPICE1, SPRED2, SPRY2,
SQOR, SRR, SRSF4, ST18, ST6GAL1, STAT2, STAT3, STAT4, STC2, STEAP2, STK36, STMN3, STX17, STX5, SULF2, SULT1A1, SULT1A2, SULT1A3, SULT1A4, SULT1C3, SULT1C4, SUN3, SUOX, SUSD1, SUSD3,
SVIL, SWT1, SYK, SYN2, SYNC, SYT14, SYTL2, TAB1, TACC2, TACC3, TACR3, TADA1, TAGAP, TAPBPL, TARBP1, TBATA, TBC1D14, TBCC, TBCE, TBKBP1, TBL3, TBP, TCERG1L, TCF7, TCF7L2,
TCP1, TDRD1, TEAD4, TEX10, TFAP2B, TGFB1I1, TH, THADA, THBS1, THRAP3, THRB, THUMPD3, TIGD2, TIMP4, TIRAP, TLCD3B, TMC2, TMCO4, TMEFF2, TMEM129, TMEM141, TMEM145, TMEM17, TMEM207, TMEM255B,
TMEM74B, TMPRSS11F, TMPRSS3, TMTC4, TNFAIP3, TNFRSF11B, TNFRSF14, TNFRSF1A, TNFRSF1B, TNFRSF9, TNFSF11, TNFSF14, TNFSF15, TNFSF18, TNFSF4, TNIP1, TNN, TNP2, TNPO3, TNS4, TOM1L1, TOR1A, TOR3A, TP53INP1, TP53TG5,
TPGS2, TPPP, TPRG1, TRAF1, TRAF3IP2, TRAFD1, TRAM1, TRAM1L1, TRAPPC9, TRHDE, TRIAP1, TRIB1, TRIM16, TRIM16L, TRIM2, TRIM50, TRIM54, TSC1, TSEN54, TSHR, TSPAN8, TSSK4, TTC19, TTC3, TTC7A,
TTYH3, TXNDC12, TYK2, TYR, UBA7, UBAC2, UBASH3A, UBE2E3, UBE2L3, UBE2L5, UFD1, UGT1A10, UGT1A7, UGT1A8, UGT1A9, UIMC1, ULBP1, ULBP2, ULBP3, UNC13A, UPK1B, UPK3A, UQCRH, UQCRHL, USH1C,
USP12, USP2, USP31, USP45, UTS2, VAMP3, VAV2, VEPH1, VHL, VIT, VPS13B, VPS26A, VRK2, VTCN1, VWF, WAC, WDFY4, WDR12, WDR27, WDR7, WDSUB1, WFS1, WNT8B, WWOX, XCR1,
XRCC2, XYLT1, YDJC, YWHAG, ZBTB46, ZFAND4, ZFAND6, ZFHX3, ZFP36L1, ZFP36L2, ZFP64, ZFP90, ZFYVE1, ZFYVE16, ZGPAT, ZIC1, ZMIZ1, ZNF146, ZNF248, ZNF286A, ZNF286B, ZNF319, ZNF365, ZNF467, ZNF518B,
ZNF551, ZNF652, ZNF746, ZPBP2, ZPLD1, ZPR1, ZSCAN21, ZSCAN29

Gene set: PMC8256863-supp Gr.267963.120 Supplemental Table S4.xlsx-Table S4 1 320 Targeted genes-PKDCC PKDCC
Study: PMC8256863
